regulation of monoatomic ion transmembrane transport
Xenopus laevis, Gene Ontology annotations

Any process that modulates the frequency, rate or extent of the directed movement of ions from one side of a membrane to the other.

Identifier: GO:0034765
Synonyms: regulation of ion membrane transport; regulation of transmembrane ion transport
Parent terms: is a regulation of transmembrane transport; is a regulation of monoatomic ion transport
Regulates: regulates monoatomic ion transmembrane transport
Child terms with annotated genes: negative regulation of monoatomic ion transmembrane transport (3); positive regulation of monoatomic ion transmembrane transport (5); regulation of monoatomic cation transmembrane transport (16)
Aspect: biological process
Evidence codes: IEA electronic annotation

Genes annotated directly (2):
- kcnj1.S (potassium inwardly rectifying channel subfamily J member 1 S homeolog): acts upstream of or within, IEA
- kcnj1.L (potassium inwardly rectifying channel subfamily J member 1 L homeolog): acts upstream of or within, IEA

Further genes annotated to more specific terms (16):
atpsckmt.S fmr1.L wnk3.S kcnab2.L fmr1.S aplnr.S tmem38b.L fgf13.L tmem38a.L kcns1.L tesc.L kcnk16.L tmem38b.S fkbp1a.L aplnr.L fkbp1b.S
